Gene set: Toll-like Receptors in beta-Cell
Species: Homo sapiens
Database: Enrichr library Elsevier Pathway Collection
Set type: genes taking part in a curated pathway
Resource: http://www.transgene.ru/disease-pathways/

Genes (46):
- AKT1 (AKT serine/threonine kinase 1)
- CCL2 (C-C motif chemokine ligand 2)
- CCL5 (C-C motif chemokine ligand 5)
- CXCL10 (C-X-C motif chemokine ligand 10)
- CXCL9 (C-X-C motif chemokine ligand 9)
- IFNG (interferon gamma)
- IFNGR1 (interferon gamma receptor 1)
- IFNGR2 (interferon gamma receptor 2)
- IKBKB (inhibitor of nuclear factor kappa B kinase subunit beta)
- IKBKE (inhibitor of nuclear factor kappa B kinase subunit epsilon)
- IL12B (interleukin 12B)
- IL12RB1 (interleukin 12 receptor subunit beta 1)
- IL12RB2 (interleukin 12 receptor subunit beta 2)
- IL1B (interleukin 1 beta)
- IL1R1 (interleukin 1 receptor type 1)
- IRAK1 (interleukin 1 receptor associated kinase 1)
- IRAK4 (interleukin 1 receptor associated kinase 4)
- JAK1 (Janus kinase 1)
- JAK2 (Janus kinase 2)
- MAP2K1 (mitogen-activated protein kinase kinase 1)
- MAP2K2 (mitogen-activated protein kinase kinase 2)
- MAP3K1 (mitogen-activated protein kinase kinase kinase 1)
- MAP3K14 (mitogen-activated protein kinase kinase kinase 14)
- MAP3K7 (mitogen-activated protein kinase kinase kinase 7)
- MAPK1 (mitogen-activated protein kinase 1)
- MAPK3 (mitogen-activated protein kinase 3)
- MYD88 (MYD88 innate immune signal transduction adaptor)
- NFKBIA (NFKB inhibitor alpha)
- NOS2 (nitric oxide synthase 2)
- PDPK1 (3-phosphoinositide dependent protein kinase 1)
- STAT1 (signal transducer and activator of transcription 1)
- STAT3 (signal transducer and activator of transcription 3)
- TBK1 (TANK binding kinase 1)
- TICAM1 (TIR domain containing adaptor molecule 1)
- TIRAP (TIR domain containing adaptor protein)
- TLR2 (toll like receptor 2)
- TLR3 (toll like receptor 3)
- TLR4 (toll like receptor 4)
- TLR9 (toll like receptor 9)
- TNF (tumor necrosis factor)
- TNFRSF1A (TNF receptor superfamily member 1A)
- TNFRSF1B (TNF receptor superfamily member 1B)
- TRADD (TNFRSF1A associated via death domain)
- TRAF2 (TNF receptor associated factor 2)
- TRAF6 (TNF receptor associated factor 6)
- TYK2 (tyrosine kinase 2)
